# glucose transporter complex

Organism: Mus musculus
Source: Gene Ontology annotations
Aspect: cellular component
Evidence codes: IEA electronic annotation; ISO sequence orthology

A protein complex facilitating glucose transport into, out of or within a cell, or between cells.

Genes annotated directly (1):
- Slc2a1 (solute carrier family 2 (facilitated glucose transporter), member 1): part of, IEA; ISO

Identifier: GO:1990350
Parent terms: is a transporter complex
